GO term: urea transmembrane transport
Species: Xenopus tropicalis
Database: Gene Ontology annotations
Description: The process in which urea, the water-soluble compound H2N-CO-NH2, is transported from one side of a membrane to the other by means of some agent such as a transporter or pore.
Identifier: GO:0071918
Synonyms: urea membrane transport
Parent terms: is a urea transport; is a transmembrane transport
Aspect: biological process
Evidence codes: IBA biological aspect of ancestor; IEA electronic annotation

Genes annotated directly (1):
- slc14a1 (solute carrier family 14 member 1 (Kidd blood group)): acts upstream of or within, IEA | involved in, IBA
